# molybdate

Organism: Homo sapiens
Source: Harmonizome dataset CTD Gene-Chemical Interactions
Set type: chemical
Association: gene-chemical associations by manual literature curation
Measurement: association by literature curation

A divalent inorganic anion obtained by removal of both protons from molybdic acid (Chemical Entities of Biological Interest Ontology, CHEBI_36264)

Genes (10):
INSR, IVL, NR3C1, PAPSS1, AHR, CA5A, CA2, IRS4, CA9, CA4

Link: http://ctdbase.org/detail.go?type=chem&acc=C044659
